# Chronic hand eczema

Organism: Homo sapiens
Source: DisGeNET, all sources
Class: Disease or Syndrome

Score below 0.1, mostly text-mined (11):
FLG, IL1A, IL1B, IL4, JAK2, JAK3, CASP14, ELOVL6, TSLP, LCE3B, LCE3C

UMLS: C1276092
